# Chondrocalcinosis due to apatite crystal deposition

Organism: Homo sapiens
Source: Enrichr library Rare Diseases AutoRIF ARCHS4 Predictions
Set type: genes associated with a disease
Resource: https://amp.pharm.mssm.edu/geneshot/

Genes (200):
ACIN1, AHCY, AP3D1, APOA2, APOB, ARFGAP1, ARHGEF11, ARID3B, ATAD3B, ATXN2L, ATXN7L3, BAG6, BSG, BTBD2, CABIN1, CAD, CARM1, CBX2, CCAR2, CDC25A, CEMIP2, CHD4, CHERP, CHTF18, CLDN6,
CNNM3, CNOT1, CNOT3, COL18A1, COL27A1, CPSF1, CPSF7, CSNK1G2, CTB-50L17.10, DAG1, DAZAP1, DCAF15, DDX11, DDX39B, DHX34, DHX37, DIDO1, DNM2, DOT1L, EEF2, EHMT2, EIF3B, EIF3C, EP400, ERF,
ESPL1, FAM157A, FBN3, FBXL19, FGFR4, FGG, FIGNL2, FOXM1, FRAS1, FRAT2, FUS, GANAB, GATAD2A, GCN1, GDF3, GLDC, GPC3, GTF3C1, HCFC1, HIRA, HNRNPA3, HNRNPL, HNRNPU, HNRNPUL1, HTT,
HUWE1, HYOU1, IGF2BP1, ILF3, INCENP, INPPL1, INTS1, IPO5, KDM3B, KDM5C, KHSRP, KIFC1, KLRG2, KMT2B, LARP1, LIN28A, LMNB1, LMNB2, MAML1, MAZ, MCM2, MCM3AP, MCM4, MDC1, MDN1,
MED25, MGRN1, MOGS, MTA1, MTOR, MYBBP1A, MYBL2, NACC1, NBEAL2, NCAPD2, NDOR1, NEURL4, NOP9, NSD2, NT5DC2, NUP205, NUP210, PACSIN2, PBX2, PELP1, PFAS, PHRF1, PLCG1, POLD1, POLR2A,
POM121, POU5F1, PRKCSH, PRKDC, PRPF19, PRPF8, PRR12, PRRC2A, PRRC2B, PTBP1, RAB17, RAVER1, RCC2, RCOR2, RNF44, RP11-206L10.2, RP4-669L17.8, SALL2, SBF1, SCRIB, SEC16A, SEPTIN9, SETD1A, SF1, SF3A2,
SKI, SLC26A6, SLC2A3, SLC39A14, SLC6A8, SMARCC1, SMARCD1, SMG5, SMLR1, SMO, SMPD4, SNRNP200, SOAT2, SPINDOC, SRCAP, SREBF2, SRRM2, SRRT, STRN4, SUPT6H, SYMPK, SYNGAP1, TACC3, TAF15, TAOK2,
TBCD, TCF3, TEAD2, TEAD4, TENT5B, TICRR, TKT, TONSL, TRIM24, TRIM28, TRIM71, TRRAP, U2AF2, UBFD1, UBR4, ULK1, UNC93A, UPF1, VARS1, WDR5, XAB2, XPO6, ZBTB12, ZMYM3, ZNF592
